autophagosome membrane
Bos taurus, Gene Ontology annotations

The lipid bilayer surrounding an autophagosome, a double-membrane-bounded vesicle in which endogenous cellular material is sequestered.

Identifier: GO:0000421
Synonyms: autophagic vacuole membrane
Parent terms: is a vacuolar membrane; part of autophagosome
Child terms with annotated genes: amphisome membrane (6)
Aspect: cellular component
Evidence codes: IBA biological aspect of ancestor; IEA electronic annotation; ISS sequence or structural similarity

Genes annotated directly (9):
- ATG4B (autophagy related 4B cysteine peptidase): is active in, IEA
- GABARAP (GABA type A receptor-associated protein): is active in, IBA | located in, IEA
- GABARAPL2 (GABA type A receptor associated protein like 2): located in, IEA | is active in, IBA
- MAP1LC3A (microtubule associated protein 1 light chain 3 alpha): is active in, IBA | located in, IEA
- MAP1LC3B (microtubule associated protein 1 light chain 3 beta): is active in, IBA | located in, IEA
- RAB30 (RAB30, member RAS oncogene family): located in, ISS; IEA
- RUBCNL (rubicon like autophagy enhancer): is active in, IBA | located in, ISS; IEA
- STX17 (syntaxin 17): is active in, IBA | located in, ISS; IEA
- VMP1 (vacuole membrane protein 1): located in, ISS

Genes annotated directly: is active in, IBA (4):
ATG12, ATG16L1, GABARAPL1, YKT6

Genes annotated directly: located in, IEA (30):
ATG9A ATP13A2 ATP6AP2 CALCOCO2 CHMP1B CHMP3 CHMP4A CHMP4C CHMP5 CHMP6 F1MHU6 JMY LAMP1 LAMP2 PRKD1 RAB24 RAB2A RAB39B RAB7A RB1CC1 SH3GLB1 SNAP29 STING1 TECPR1 TM9SF1
TMEM150B ULK1 WDFY3 WDR81 WIPI2
